microRNA set: regulation of timing of cell differentiation (GO:0048505)
Species: Mus musculus
Database: miEAA, GO Annotations indirect mature

microRNAs (12):
mmu-miR-133a-5p, mmu-miR-7a-5p, mmu-miR-291a-3p, mmu-miR-1a-3p, mmu-miR-295-5p, mmu-miR-7b-5p, mmu-miR-340-5p, mmu-miR-294-5p, mmu-miR-23b-3p, mmu-miR-146a-5p, mmu-miR-362-5p, mmu-miR-9-5p
